Disease: dextrocardia
Species: Mus musculus
Database: Rat Genome Database disease ontology annotations
Description: A congenital defect in which the heart is located on the right side of the THORAX instead of on the left side (levocardia, the normal position). When dextrocardia is accompanied with inverted HEART ATRIA, a right-sided STOMACH, and a left-sided LIVER, the combination is called dextrocardia with SITUS INVERSUS. Dextrocardia may adversely affect other thoracic organs.
Identifier: DOID:9565
Synonyms: Dextrocardias; heart predominantly in right hemithorax
Parent terms: is a congenital heart disease
Child terms with annotated genes: Kartagener syndrome (23); visceral heterotaxy 1 (1)
Evidence codes: IAGP association of genotype and phenotype; ISO sequence orthology

Genes annotated directly (15):
- Rai2 (retinoic acid induced 2): ISO from ClinVar
- Ciroz (ciliated left-right organizer protein containing ZP-N domains): IAGP from MouseDO
- Rab23 (RAB23, member RAS oncogene family): ISO from ClinVar PMID:25741868
- Cfap53 (cilia and flagella associated protein 53): ISO from ClinVar PMID:25741868
- Pkd1l1 (polycystic kidney disease 1 like 1): ISO from ClinVar PMID:25741868
- Nek1 (NIMA (never in mitosis gene a)-related expressed kinase 1): ISO from ClinVar PMID:25741868
- Rock2 (Rho-associated coiled-coil containing protein kinase 2): ISO from ClinVar
- Pmp22 (peripheral myelin protein 22): ISO from ClinVar PMID:10078969
- Dnah5 (dynein, axonemal, heavy chain 5): ISO from ClinVar PMID:11062149
- Zfyve16 (zinc finger, FYVE domain containing 16): ISO from ClinVar
- Zic3 (zinc finger protein of the cerebellum 3): ISO from CTD PMID:17127413
- Clcn5 (chloride channel, voltage-sensitive 5): ISO from ClinVar PMID:15895257
- Sec23b (SEC23 homolog B, COPII coat complex component): ISO from ClinVar PMID:19561605
- Smarca4 (SWI/SNF related, matrix associated, actin dependent regulator of chromatin, subfamily a, member 4): ISO from ClinVar PMID:25741868
- Myrf (myelin regulatory factor): ISO from ClinVar PMID:25741868

Further genes annotated to more specific terms (21):
- Slit2 (slit guidance ligand 2)
- Dnaaf3 (dynein, axonemal assembly factor 3)
- Spag1 (sperm associated antigen 1)
- Dnah11 (dynein, axonemal, heavy chain 11)
- Drc1 (dynein regulatory complex subunit 1)
- Ap1b1 (adaptor protein complex AP-1, beta 1 subunit)
- Daw1 (dynein assembly factor with WDR repeat domains 1)
- Dnaaf4 (dynein axonemal assembly factor 4)
- Rsph1 (radial spoke head 1 homolog (Chlamydomonas))
- Odad2 (outer dynein arm docking complex subunit 2)
- Rsph4a (radial spoke head 4 homolog A (Chlamydomonas))
- Odad3 (outer dynein arm docking complex subunit 3)
- Dnaaf2 (dynein, axonemal assembly factor 2)
- Kcnn4 (potassium intermediate/small conductance calcium-activated channel, subfamily N, member 4)
- Ccdc40 (coiled-coil domain containing 40)
- Ccdc39 (coiled-coil domain containing 39)
- Dnaaf19 (dynein axonemal assembly factor 19)
- Foxj1 (forkhead box J1)
- Dnai2 (dynein axonemal intermediate chain 2)
- Dnai1 (dynein axonemal intermediate chain 1)
- Mbl2 (mannose-binding lectin (protein C) 2)
